CHSY1 (Homo sapiens): relations recorded in curated interaction databases

CHSY1 interacts with ATP2A3 (BioGRID) [PMID 33961781]; ATP2B2 (IntAct/BioGRID) [PMID 28514442, 33961781]; C1QTNF7 (BioGRID) [PMID 33961781]; C1orf54 (BioGRID) [PMID 33961781]; CCL3 (BioGRID) [PMID 33961781]; CHSY3 (IntAct/BioGRID) [PMID 28514442, 33961781]; CLEC12B (BioGRID) [PMID 33961781]; CSGALNACT2 (IntAct/BioGRID) [PMID 28514442, 33961781]; DCN (IntAct/BioGRID) [PMID 26186194, 28514442, 33961781]; DKK3 (BioGRID) [PMID 33961781]; EIF2B5 (BioGRID) [PMID 33961781]; ELAVL1 (BioGRID) [PMID 19322201]; FAXC (BioGRID) [PMID 33961781]; FOXN3 (IntAct/BioGRID) [PMID 25609649]; GOLT1B (IntAct/BioGRID) [PMID 26496610]; HLA-DPA1 (IntAct/BioGRID) [PMID 26186194, 28514442, 33961781]; HSPA5 (BioGRID) [PMID 33961781]; KCNA10 (IntAct/BioGRID) [PMID 28514442, 33961781]; KCNA4 (BioGRID) [PMID 33961781]; LCN6 (BioGRID) [PMID 33961781]; LLCFC1 (BioGRID) [PMID 33961781]; LMBR1L (BioGRID) [PMID 31073040]; MIA2 (BioGRID) [PMID 33961781]; MYCBPAP (BioGRID) [PMID 33961781]; NIPAL1 (BioGRID) [PMID 33961781].
CHSY1 interacts with NRSN1 (BioGRID) [PMID 33961781]; OLFML2B (BioGRID) [PMID 33961781]; PDGFRA (BioGRID) [PMID 33961781]; PEX19 (IntAct/BioGRID) [PMID 26186194, 28514442, 33961781]; PLAUR (IntAct/BioGRID) [PMID 26186194, 28514442, 33961781]; PON2 (BioGRID) [PMID 26186194]; PTCH1 (IntAct/BioGRID) [PMID 26186194, 28514442, 33961781]; SAAL1 (BioGRID) [PMID 33961781]; SCGB2A2 (IntAct/BioGRID) [PMID 28514442, 33961781]; SDF4 (BioGRID) [PMID 26186194]; SLC1A1 (BioGRID) [PMID 33961781]; SLC39A12 (IntAct/BioGRID) [PMID 28514442, 33961781]; SLC39A4 (BioGRID) [PMID 26186194, 33961781]; SLC39A5 (BioGRID) [PMID 33961781]; SLC39A8 (BioGRID) [PMID 33961781]; TGOLN2 (BioGRID) [PMID 35696571]; TMEM106A (BioGRID) [PMID 33961781]; TMEM154 (BioGRID) [PMID 33961781]; TMEM59 (BioGRID) [PMID 33961781]; TMEM79 (BioGRID) [PMID 32924931]; TOP3B (BioGRID) [PMID 35748872]; VIRMA (BioGRID) [PMID 29507755]; ZMYM2 (BioGRID) [PMID 33961781].